Gene set: PMC9538974-JCB 202111137 TableS3.xlsx-AD16 EX527 Up Genes GO BP-Unnamed 31
Species: Homo sapiens
Database: Enrichr library Rummagene signatures
Study: PMC9538974
Set type: gene sets mined from supplementary tables of open-access papers
Resource: https://rummagene.com/

Labelled up (16):
- BCAR1 (BCAR1 scaffold protein, Cas family member)
- DAB2 (DAB adaptor protein 2)
- GRB10 (growth factor receptor bound protein 10)
- INSR (insulin receptor)
- LDLR (low density lipoprotein receptor)
- MAP1B (microtubule associated protein 1B)
- MEGF8 (multiple EGF like domains 8)
- MSN (moesin)
- MTOR (mechanistic target of rapamycin kinase)
- NEFL (neurofilament light chain)
- NOTCH2 (notch receptor 2)
- NTRK2 (neurotrophic receptor tyrosine kinase 2)
- PLCG1 (phospholipase C gamma 1)
- PPP1R9B (protein phosphatase 1 regulatory subunit 9B)
- TIMP3 (TIMP metallopeptidase inhibitor 3)
- TSC2 (TSC complex subunit 2)
